# cellular polysaccharide biosynthetic process

Organism: Homo sapiens
Source: Harmonizome dataset GO Biological Process Annotations 2015
Set type: biological process

The chemical reactions and pathways resulting in the formation of polysaccharides, polymers of many (typically more than 10) monosaccharide residues linked glycosidically, occurring at the level of an individual cell. (Gene Ontology, GO_0033692)

Genes (39):
- B3GNT2 (UDP-GlcNAc:betaGal beta-1,3-N-acetylglucosaminyltransferase 2)
- PGM2L1 (phosphoglucomutase 2 like 1)
- AKT1 (AKT serine/threonine kinase 1)
- PRKAG3 (protein kinase AMP-activated non-catalytic subunit gamma 3)
- CSGALNACT2 (chondroitin sulfate N-acetylgalactosaminyltransferase 2)
- UGP2 (UDP-glucose pyrophosphorylase 2)
- RPS27A (ribosomal protein S27a)
- NHLRC1 (NHL repeat containing E3 ubiquitin protein ligase 1)
- PHKG2 (phosphorylase kinase catalytic subunit gamma 2)
- HAS1 (hyaluronan synthase 1)
- B3GNT1
- HAS3 (hyaluronan synthase 3)
- UBA52 (ubiquitin A-52 residue ribosomal protein fusion product 1)
- PGM2 (phosphoglucomutase 2)
- PHKG1 (phosphorylase kinase catalytic subunit gamma 1)
- GYS2 (glycogen synthase 2)
- PGM5 (phosphoglucomutase 5)
- AGL (amylo-alpha-1,6-glucosidase and 4-alpha-glucanotransferase)
- NR1D1 (nuclear receptor subfamily 1 group D member 1)
- UBB (ubiquitin B)
- CSGALNACT1 (chondroitin sulfate N-acetylgalactosaminyltransferase 1)
- PPP1R3C (protein phosphatase 1 regulatory subunit 3C)
- EXT2 (exostosin glycosyltransferase 2)
- GCK (glucokinase)
- B3GNT3 (UDP-GlcNAc:betaGal beta-1,3-N-acetylglucosaminyltransferase 3)
- GYS1 (glycogen synthase 1)
- GYG1 (glycogenin 1)
- PGM1 (phosphoglucomutase 1)
- PER2 (period circadian regulator 2)
- NANS (N-acetylneuraminate synthase)
- AKT2 (AKT serine/threonine kinase 2)
- GYG2 (glycogenin 2)
- ALG1 (ALG1 chitobiosyldiphosphodolichol beta-mannosyltransferase)
- GBE1 (1,4-alpha-glucan branching enzyme 1)
- UBC (ubiquitin C)
- B3GNT8 (UDP-GlcNAc:betaGal beta-1,3-N-acetylglucosaminyltransferase 8)
- B3GNT4 (UDP-GlcNAc:betaGal beta-1,3-N-acetylglucosaminyltransferase 4)
- HAS2 (hyaluronan synthase 2)
- EXT1 (exostosin glycosyltransferase 1)

Link: http://amigo.geneontology.org/amigo/term/GO:0033692
